Organism: Mus musculus
Source: TargetScan Mouse
Method: predicted from conserved seed matches in 3' UTRs; 8mer sites are usually the strongest, then 7mer-m8 and 7mer-A1

Predicted targets whose best site is 7mer-1a (208):
Aadat, Abcc5, Acap2, Actc1, Alas1, Ammecr1, Apln, Appbp2, Arhgap35, Arhgef6, Arid1a, Arid1b, Arl4a, Arrdc3, Atf1, Atf6, Atp2b4, Bbx, Bche, Bcor, Blcap, Bmi1, Brd1, Btaf1, Cadm2,
Cadm3, Caln1, Cast, Ccdc88a, Cdh12, Cdon, Chmp7, Cinp, Clcn5, Cmtm6, Cntnap2, Cog3, Csmd3, Cwc25, Cxcl14, Cycs, Cyp26b1, D16Ertd472e, Dcaf5, Dhx40, Dipk2a, Dlx3, Dmd, Eif3j1, Epn2,
Fam47e, Fbxo3, Fgf16, Flrt2, Fzd9, Garre1, Gemin5, Glce, Glra2, Gm17349, Gm6133, Gnpda2, Gtf3c2, Gucy1b1, Has3, Hdac4, Hecw2, Hivep2, Homer1, Hoxa1, Hoxa10, Hoxb2, Hpd, Hs2st1, Hspa4l,
Id2, Iffo2, Igsf10, Ing3, Ipmk, Ipo7, Irf2bp1, Itga6, Itga9, Jak1, Jcad, Kat6b, Kcna4, Kcnk1, Kcnq3, Kcns3, Kpna4, Krit1, Lbr, Lhx1, Lypla1, Macf1, Magi3, Maml1, Map3k1,
Map4k3, Mapk6, Marchf7, Mat2a, Mb21d2, Meis2, Mex3a, Mmp16, Mpped2, Msrb3, Mtus1, Myo1c, Nck1, Nfatc3, Nhlh2, Nhsl2, Nog, Nr3c1, Nr4a3, Nsd1, Onecut1, Onecut2, Osbpl6, Pbx1, Pdgfra,
Pds5b, Pfn2, Phospho2, Plagl2, Plekha7, Plin4, Plxnd1, Pou2f1, Pou3f1, Pou3f3, Ppip5k2, Ppl, Ppp3ca, Prdm11, Proser1, Ptbp2, Ptprb, Ptpre, Pum1, Pum2, Qser1, Rab11b, Rab35, Rad9b, Rasef,
Rb1cc1, Rbbp6, Rbm24, Rbms1, Rffl, Rps6ka3, Runx1t1, S1pr1, Selenok, Selenot, Senp5, Serbp1, Setd3, Sh3kbp1, Shank1, Slc6a6, Slc72a1, Slit1, Slk, Smad2, Snx3, Sort1, Spag1, Spag9, Srgap1,
Ssbp2, Strn3, Sumo2, Syncrip, Taf4, Tcf21, Tenm4, Tfap2b, Tmem108, Tnrc6c, Tom1l1, Tspan14, Tspan3, Ttpa, Ube2e3, Ube2z, Ubl3, Ubr3, Ubxn7, Unkl, Usp15, Wnt11, Wnt7a, Ythdf3, Ywhae,
Yy1, Yy2, Zbtb34, Zbtb7a, Zfand1, Zfp24, Zfp282, Zfp516

Predicted targets whose best site is 7mer-m8 (380):
2310033P09Rik, Abcg4, Abhd2, Abhd5, Acer2, Ackr3, Acot12, Acsl6, Actn4, Adam12, Ankfn1, Ankrd17, Ankrd28, Ap3m1, Appl2, Arfgap2, Arhgap5, Ark2c, Armc8, Armcx4, Asb14, Asphd1, Asxl2, Atg16l1, Atg7,
Aven, Bag4, Becn1, Bhlhe41, Bicc1, Bmp2, Bod1l, Brd3, Brpf3, Brwd3, Btbd7, Btg1, Btg3, Bzw1, C2cd2, Cacng7, Camta1, Casp9, Cblb, Cbln4, Cbx3, Ccdc68, Ccdc71l, Ccdc85a, Ccne2,
Ccnt2, Cd69, Cdc37l1, Cdh24, Cdk17, Cdk5, Cep135, Cep15, Cep170, Cep97, Cers6, Chd9, Chid1, Chst3, Chsy3, Cic, Clcn3, Clock, Cmip, Cnot11, Col4a3, Cops6, Cpeb2, Cps1, Cpsf6,
Crk, Csf1r, Csnk1g1, Csnk2a1, Ctnnb1, Cul2, Cylc1, Cyp4b1, Cyp7b1, Ddhd1, Ddx5, Degs1, Dlg1, Dlgap1, Dnajc7, Dnal1, Dock4, Dram2, Dstyk, Dtl, Dynlt1a, Dynlt1b, Dynlt1c, Dynlt1f, Ebf3,
Edc3, Efna5, Egln3, Egr3, Eif4e3, Emc4, Entrep2, Ep300, Etv1, Eya4, Fam107b, Fam131b, Fam168a, Fam217b, Fam219b, Fbxo30, Fbxo38, Fgf13, Fgf15, Fgg, Flt1, Fmn1, Fos, Foxa1, Fzd7,
Gabrg3, Gadd45gip1, Gata3, Gda, Gdf11, Get4, Ginm1, Gm527, Golim4, Gopc, Gpr6, Grsf1, Gss, Gzf1, H1f0, Hhip, Hipk2, Hjv, Hmgcll1, Hoxd8, Hs3st3a1, Htr2a, Ier5l, Ifrd2, Ikzf2,
Irf2bp2, Ism2, Itga8, Itpripl2, Jarid2, Jmjd1c, Jpt1, Kcnb1, Kcnh5, Kcnj3, Kif13a, Kit, Kitl, Klf11, Klhl14, Krt34, Lhx9, Lmx1a, Loxl3, Lrat, Lratd1, Lsm6, Mapda, Mapt, Marchf6,
Marveld2, Mastl, Mat2b, Mbd2, Mbl1, Mcl1, Mea1, Med13, Meis1, Metap1, Mfn1, Mgat5, Mgll, Mier3, Miga2, Mmp24, Mnat1, Mob1a, Mosmo, Mospd2, Mrps14, Msh6, Mtcl2, Mterf4, Mtln,
Mycn, Myf5, Myo1d, Nckap1, Nectin3, Nedd4l, Neto2, Neurl1a, Nfia, Niban2, Npc1, Nploc4, Nrg1, Nrip3, Nrp1, Nucks1, Osr1, Otp, Otud3, Otx2, Pacc1, Paip1, Pam16, Pank3, Pappa,
Pbx3, Pcbp1, Pcbp2, Pcdha10, Pcmtd1, Pdcd2, Pfkp, Pik3cd, Plxna2, Pmm2, Polr1e, Pp2d1, Pphln1, Ppm1g, Ppp2r2a, Ppt1, Prox1, Prss8, Pten, Ptpn4, Ptprd, Pura, Qki, Rab11fip5, Rab3gap2,
Rab6b, Rab8b, Rc3h1, Reps2, Rerg, Rgma, Rgmb, Rgs17, Rhobtb1, Rhobtb3, Rhoq, Rhot1, Ric8b, Rims1, Rnf128, Rnf138, Rnf217, Rock2, Rpn1, Rprd1b, Rps6ka4, Rtn1, Rtn3, Rybp, Sacs,
Sass6, Sel1l3, Septin7, Sertad4, Setd1a, Setd2, Sgcd, Sgms1, Shc4, Slain1, Slc17a7, Slc18a2, Slc22a23, Slc23a2, Slc25a27, Slc25a37, Slc25a40, Slc33a1, Slc36a1, Slc39a8, Slc43a1, Slc4a4, Slc5a3, Slc67a2, Slc6a5,
Smad4, Snf8, Snx16, Snx6, Snx8, Socs1, Son, Sorbs1, Sox5, Sp2, Sp9, Spcs2, Spen, Spopl, Spsb1, Srebf1, Srf, Ssh2, St6galnac6, St8sia2, Stag1, Stk38l, Stox2, Strbp, Stx11,
Surf4, Syt2, Syt7, Tanc1, Tbc1d8b, Tbc1d9, Tbx1, Tceanc2, Tcf12, Tcf4, Terb2, Tgfbr2, Tifab, Tle4, Tmem120a, Tmem120b, Tmem184b, Tmem54, Tmf1, Tmtc1, Tnik, Toe1, Tppp, Trim3, Trim36,
Trip10, Trip11, Trp53inp1, Trpc4ap, Trpm6, Trpm7, Tuba4a, Txn2, Ube2a, Ube2d3, Ube3c, Ubr1, Ulk1, Usp10, Usp46, Vangl1, Vps13a, Wdr26, Wnt2b, Wwp1, Xkr8, Zbtb47, Zcchc2, Zdhhc20, Zfand3,
Zfp148, Zfp36, Zfp462, Zfpl1, Zfr

Predicted targets whose best site is 8mer (278):
2510002D24Rik, 9430038I01Rik, Abca1, Acadsb, Acin1, Adamts1, Adamts5, Adgrb3, Adgrl3, Aff4, Ahr, AI467606, Alcam, Alkbh5, Als2, Ankib1, Ankrd33b, Aph1a, Arhgap42, Arhgef40, Arid2, Arpp19, Atp13a3, Atp1b1, Atp7a,
Atxn7l2, Avpr1a, Baz2a, Bbs9, Bnip2, Btbd1, Btbd10, Ca8, Cacna1e, Camk2a, Capn10, Capn7, Caprin2, Cars2, Cask, Ccdc171, Ccng2, Ccr1, Cdh9, Celsr1, Chm, Cirsr, Cisd2, Cit, Clasp1,
Cnep1r1, Cnot6, Cntn1, Cpeb3, Cul4a, Ddx6, Dennd10, Dgke, Diaph3, Dido1, Dio2, Dlg2, Dnajc25, Dusp2, Eif5b, Elavl2, Elavl4, Enpp5, Epas1, Epha6, Ephx1, Erap1, Etfdh, Exoc5, F13a1,
F2rl1, Fam171b, Fam199x, Fam91a1, Fbxl3, Fbxo21, Fbxo45, Fcho2, Fgf12, Fgf4, Fign, Fip1l1, Galnt2, Galnt3, Galntl6, Gas7, Gdnf, Gk5, Gm20388, Gm4847, Gm9966, Gmcl1, Gng13, Grin2b, Gsk3b,
Gstcd, Guf1, H3f3a, Hdlbp, Herpud1, Hipk1, Hltf, Hnrnph3, Hycc1, Igf1, Igf2bp3, Il18, Il21, Il22b, Iqsec1, Irf9, Kbtbd12, Kcnh7, Kctd6, Kif5c, Klf10, Kras, Krtap20-2, Ldb2, Lhx8,
Lims1, Lmbrd1, Lrp12, Lrp1b, Lrp2, Lrp8, Luzp2, Lyl1, Lzic, Magi2, Mak, Mal2, Man1a, Map3k13, Mars2, Mbip, Mdga2, Med12l, Med14, Med17, Med28, Miso1, Mlh3, Mroh7, Musk,
Myo9a, Mysm1, Myt1l, Nalf1, Ncapg2, Nck2, Ncoa4, Necab1, Nek4, Nexmif, Nfat5, Nfe2l2, Nhlrc2, Npas4, Npat, Nsun3, Nup35, Opn1sw, Otud4, P2rx4, Pcgf3, Phip, Pibf1, Pip5k1b, Plekha3,
Plxdc2, Polr1f, Popdc1, Pou3f4, Ppp2cb, Prkaa2, Prkg1, Prpf40a, Prpf4b, Prrg4, Prtg, Ptgfrn, Ptpn2, Rad21l, Ralbp1, Ranbp1, Rap1a, Rars2, Rassf2, Rbis, Rc3h2, Rcn2, Retreg1, Retreg2, Rhoa,
Rhoc, Rnf146, Rnf150, Rnf169, Rnh1, Robo1, Rps6ka5, Rsf1, Rsrc2, Samd12, Scn4b, Scoc, Scyl3, Sec23a, Set, Sgce, Sgip1, Sh3rf3, Shc3, Sirt7, Six4, Skp2, Slc16a12, Slc16a9, Slc24a2,
Slc25a46, Slc30a10, Slitrk2, Slitrk4, Soat1, Spire1, Spock2, Stau1, Stk3, Stk35, Stt3b, Stx3, Sun1, Synj1, Sytl5, Taf3, Tafa1, Tapt1, Tbc1d8, Tdo2, Tenm3, Tiam1, Tmem245, Tnfsf8, Tnfsf9,
Tns1, Trhde, Tsc22d2, Tut4, U2surp, Uba3, Ube2d1, Unc80, Usp9x, Virma, Vmp1, Vps54, Xrcc6, Yod1, Zbtb20, Zbtb37, Zbtb46, Zc3h12c, Zcchc14, Zfp275, Zfp503, Zfp616, Zfp664, Zfp770, Zfp827,
Zfpm2, Zfx, Znhit6

microRNA family: miR-142-5p
